Organism: Mus musculus
Source: Gene Ontology annotations
Aspect: molecular function
Evidence codes: IDA direct assay; IEA electronic annotation; IMP mutant phenotype; ISO sequence orthology; ISS sequence or structural similarity

Genes annotated directly (8):
- Ddx1 (DEAD box helicase 1): enables, ISS; IEA; ISO
- Zc3h12a (zinc finger CCCH type containing 12A): enables, IMP PMID:25282160
- Plscr1 (phospholipid scramblase 1): enables, ISS; ISO
- Dna2: enables, ISS; IEA; ISO
- Plscr2 (phospholipid scramblase 2): enables, ISO
- Mre11a: enables, IMP PMID:18854157
- Plscr1l1 (phospholipid scramblase 1 like 1): enables, ISO
- Dffb (DNA fragmentation factor, beta subunit): enables, IDA PMID:15572351; IEA

Genes annotated directly: enables, IEA (9):
Apex1 Apex2 Ercc5 Exo1 Fan1 Fen1 Gen1 Snd1 Usb1

Shown not to apply (1):
- Nme2 (NME/NM23 nucleoside diphosphate kinase 2): enables, ISS

Further genes annotated to more specific terms (212):
Aen, Ago2, Ago3, Ago4, Alkbh1, Ang, Ang2, Ang3, Ang4, Ang5, Ang6, Ankle1, Ankzf1, Aplf, Aste1, Bivm, Cnot1, Cnot2, Cnot6, Cnot6l, Cnot7, Cnot8, Cpsf3, Dbr1, Dclre1a,
Dclre1b, Dclre1c, Dcp2, Dicer1, Dis3, Dis3l, Dis3l2, Dnase1, Dnase1l1, Dnase1l2, Dnase1l3, Dnase2a, Dnase2b, Drosha, Dxo, Ear1, Ear10, Ear14, Ear2, Ear3, Ear4, Ear6, Elac1, Elac2, Eme1,
Eme2, Endog, Endou, Endov, Enpp1, Enpp2, Enpp3, Ercc1, Ercc4, Eri1, Eri2, Eri3, Ern1, Ern2, Exd2, Exo5, Exog, Exosc10, Fastkd5, Gm22811, Gm22902, Gm23916, Gm23984, Gm24687, Gm24885,
Gm24943, Gm25043, Gm25661, Gm25694, Gm25863, Gm26174, Gm26351, Gm26464, Helz2, Hmga1, Hmga2, Ints11, Isg20, Isg20l2, Khnyn, Lactb2, Las1l, Marf1, Mblac1, Meiob, Mgme1, Mlh1, Mrpl44, Mus81, Myg1,
N4bp1, N4bp2, Neil1, Neil2, Neil3, Nme1, Nme5, Nme7, Nme8, Nob1, Noct, Nthl1, Nudt12, Nudt16, Nudt16l2, Nynrin, Ogg1, Pan2, Pan3, Parn, Pde12, Piwil1, Piwil2, Pld3, Pld4,
Pld6, Pms2, Pnldc1, Pnpt1, Polb, Pold1, Pole, Polg, Polrmt, Pop1, Pop4, Pop5, Pop7, Ppp1r8, Prorp, Ptbp1, Rad50, Rad51c, Rad9a, Rag1, Rbbp8, Rcl1, Rexo1, Rexo2, Rexo4,
Rexo5, Rida, Rmrp, Rnase1, Rnase2a, Rnase2b, Rnase4, Rnase6, Rnaseh1, Rnaseh2a, Rnasek, Rnasel, Rnaset2a, Rnaset2b, Rpp14, Rpp21, Rpp25, Rpp30, Rpp38, Rpp40, Rpph1, Rprl2, Rprl3, Rps3, Samhd1,
Setmar, Slfn1, Slfn14, Slfn2, Slfn3, Slfn4, Slfn8, Slfn9, Slx1b, Smg6, Spo11, Supv3l1, Swt1, Tatdn1, Tatdn3, Tdp2, Toe1, Trex1, Trex2, Trir, Tsen2, Tsen34, Tsnax, Uchl3, Wrn,
Xrcc1, Xrcc3, Xrcc4, Xrcc5, Xrcc6, Xrn1, Xrn2, Ybey, Zc3h12b, Zc3h12c, Zc3h12d, Zranb3

GO term: nuclease activity
Catalysis of the cleavage of ester linkages within nucleic acids.
Identifier: GO:0004518
Parent terms: is a catalytic activity, acting on a nucleic acid
Child terms with annotated genes: endonuclease activity (146); exonuclease activity (74); DNA nuclease activity (82); RNA nuclease activity (145)
